Organism: Homo sapiens
Source: GenCC gene-disease validity submissions

Genes (1):
- TP63 (tumor protein p63): definitive (autosomal dominant, Ambry Genetics); definitive (autosomal dominant, ClinGen) PMID:10227294 PMID:10535733; strong (autosomal dominant, Labcorp Genetics (formerly Invitae)) PMID:10227294 PMID:11159940

Disease: ectrodactyly, ectodermal dysplasia, and cleft lip-palate syndrome 3
Identifier: MONDO:0011428
